plasma membrane acetate transport
Nakaseomyces glabratus CBS 138, Gene Ontology annotations

The directed movement of acetate across a plasma membrane.

Identifier: GO:0006847
Parent terms: is a acetate transmembrane transport
Aspect: biological process
Evidence codes: IMP mutant phenotype

Genes annotated directly (1):
- DTR1 (Dtr1p): acts upstream of or within, IMP PMID:29184852
